# WRKY3 (AT2G03340)

Organism: Arabidopsis thaliana
Source: AGRIS AtRegNet

DAP-seq targets, PMID 27203113 (1215):
A/N-InvC, AAO3, AAP6, ABCB1, ABCB11, ABCB12, ABCB17, ABCG1, ABCG12, ABCG28, ABCG34, ABCI17, ABI3, ABR1, ACA1, ACA11, ACA2, ACD6, ACI1, ACLA-1, ACR11, ACS5, ACS6, ACS9, ACT8,
ADC1, ADF5, AGD8, AGD9, AGL104, AGL66, AGL91, AGL97, AGO7, AGO9, AGP11, AGP6, AKN2, AL7, APT1, APY1, ARCK1, ARF11, ARFB1C, ARIA, ARR11, ARR4, ASB1, ASPG1, AT1G01100,
AT1G01130, AT1G01180, AT1G01453, AT1G01471, AT1G02360, AT1G02410, AT1G02610, AT1G03370, AT1G03820, AT1G04360, AT1G04501, AT1G05136, AT1G05450, AT1G05575, AT1G06135, AT1G07040, AT1G07160, AT1G07175, AT1G07190, AT1G07473, AT1G07650, AT1G08165, AT1G09400, AT1G09620, AT1G09980,
AT1G10050, AT1G10090, AT1G10180, AT1G10455, AT1G10900, AT1G11210, AT1G11300, AT1G11320, AT1G11670, AT1G11925, AT1G12030, AT1G12190, AT1G12423, AT1G12760, AT1G12890, AT1G13000, AT1G13240, AT1G13550, AT1G14570, AT1G14730, AT1G15190, AT1G15400, AT1G15530, AT1G15885, AT1G16170,
AT1G16660, AT1G17010, AT1G17640, AT1G18382, AT1G19240, AT1G19380, AT1G20380, AT1G20480, AT1G21920, AT1G22570, AT1G22580, AT1G22810, AT1G23000, AT1G23330, AT1G23350, AT1G23710, AT1G23830, AT1G23840, AT1G26380, AT1G26470, AT1G26620, AT1G26773, AT1G27120, AT1G27695, AT1G27890,
AT1G28250, AT1G28390, AT1G28400, AT1G28680, AT1G28830, AT1G29320, AT1G29670, AT1G29850, AT1G30700, AT1G30720, AT1G30730, AT1G30755, AT1G30780, AT1G31220, AT1G32120, AT1G33440, AT1G33610, AT1G34320, AT1G35300, AT1G35340, AT1G35537, AT1G36350, AT1G36445, AT1G36622, AT1G36970,
AT1G43980, AT1G45207, AT1G45760, AT1G45832, AT1G46192, AT1G47950, AT1G48640, AT1G48750, AT1G49032, AT1G49050, AT1G50130, AT1G50180, AT1G50450, AT1G50770, AT1G51645, AT1G51790, AT1G51805, AT1G51850, AT1G51860, AT1G51900, AT1G51920, AT1G52050, AT1G52060, AT1G52110, AT1G52200,
AT1G52770, AT1G52900, AT1G52930, AT1G52950, AT1G53330, AT1G53350, AT1G53380, AT1G54890, AT1G55450, AT1G55535, AT1G55980, AT1G56460, AT1G56480, AT1G56540, AT1G59660, AT1G59910, AT1G60380, AT1G60420, AT1G60783, AT1G61660, AT1G62301, AT1G62370, AT1G63580, AT1G63740, AT1G63750,
AT1G64330, AT1G64405, AT1G65070, AT1G65486, AT1G65500, AT1G65690, AT1G66180, AT1G66450, AT1G66480, AT1G66710, AT1G66780, AT1G67270, AT1G67510, AT1G68110, AT1G69050, AT1G69526, AT1G69790, AT1G69890, AT1G70420, AT1G70430, AT1G70581, AT1G70590, AT1G70810, AT1G70990, AT1G71730,
AT1G72060, AT1G73160, AT1G74120, AT1G74350, AT1G74360, AT1G74750, AT1G74780, AT1G75163, AT1G75590, AT1G76070, AT1G76360, AT1G76440, AT1G76530, AT1G76780, AT1G77290, AT1G77520, AT1G78060, AT1G78190, AT1G78830, AT1G78860, AT1G79130, AT1G79245, AT1G80400, AT1G80450, AT1G80831,
AT2G01023, AT2G01560, AT2G02210, AT2G02440, AT2G03100, AT2G03470, AT2G03580, AT2G03821, AT2G03900, AT2G03955, AT2G04100, AT2G05910, AT2G06760, AT2G06822, AT2G07180, AT2G08986, AT2G12640, AT2G13170, AT2G13665, AT2G13910, AT2G13940, AT2G14590, AT2G14878, AT2G15690, AT2G16530,
AT2G16660, AT2G16760, AT2G17760, AT2G18115, AT2G18162, AT2G21905, AT2G22220, AT2G23200, AT2G23321, AT2G23450, AT2G23710, AT2G23950, AT2G24620, AT2G24693, AT2G25460, AT2G26270, AT2G27320, AT2G28510, AT2G28810, AT2G28940, AT2G29010, AT2G29790, AT2G30600, AT2G31345, AT2G31800,
AT2G31820, AT2G31990, AT2G33000, AT2G33255, AT2G33350, AT2G33760, AT2G33780, AT2G33847, AT2G33930, AT2G35030, AT2G35250, AT2G36040, AT2G36410, AT2G36440, AT2G36632, AT2G36690, AT2G36860, AT2G37800, AT2G37880, AT2G38010, AT2G38160, AT2G38550, AT2G38870, AT2G39040, AT2G39210,
AT2G39410, AT2G39420, AT2G40113, AT2G40820, AT2G41342, AT2G41640, AT2G42060, AT2G43620, AT2G44220, AT2G44290, AT2G46150, AT2G46494, AT2G46550, AT2G46940, AT2G47250, AT2G47680, AT2G47740, AT3G01323, AT3G01513, AT3G01830, AT3G02250, AT3G03670, AT3G03680, AT3G03855, AT3G03930,
AT3G04140, AT3G04721, AT3G06130, AT3G07230, AT3G07260, AT3G09010, AT3G09830, AT3G10260, AT3G11310, AT3G12040, AT3G12910, AT3G12915, AT3G13030, AT3G13500, AT3G13525, AT3G13594, AT3G13800, AT3G13820, AT3G13898, AT3G14740, AT3G15250, AT3G15310, AT3G15357, AT3G15518, AT3G15600,
AT3G16510, AT3G16565, AT3G17090, AT3G17140, AT3G17850, AT3G18450, AT3G18840, AT3G19030, AT3G19800, AT3G21300, AT3G21650, AT3G21770, AT3G22030, AT3G22060, AT3G22920, AT3G24420, AT3G24530, AT3G24780, AT3G25240, AT3G25680, AT3G25720, AT3G26747, AT3G26910, AT3G26950, AT3G27150,
AT3G27360, AT3G27390, AT3G28480, AT3G28850, AT3G28950, AT3G29000, AT3G29034, AT3G29260, AT3G29690, AT3G29773, AT3G30335, AT3G30733, AT3G32023, AT3G32047, AT3G33030, AT3G33055, AT3G33058, AT3G41979, AT3G42180, AT3G42190, AT3G42550, AT3G43710, AT3G43715, AT3G45180, AT3G45670,
AT3G45690, AT3G46110, AT3G46600, AT3G47110, AT3G47543, AT3G47830, AT3G48020, AT3G48209, AT3G48440, AT3G48660, AT3G48710, AT3G48980, AT3G49370, AT3G49930, AT3G50120, AT3G50170, AT3G50200, AT3G50280, AT3G50764, AT3G51057, AT3G51330, AT3G51440, AT3G51890, AT3G52030, AT3G52520,
AT3G52535, AT3G52800, AT3G53950, AT3G54520, AT3G54740, AT3G54790, AT3G55677, AT3G55780, AT3G55940, AT3G56720, AT3G57280, AT3G57460, AT3G57480, AT3G57700, AT3G58520, AT3G59260, AT3G59310, AT3G59765, AT3G59940, AT3G60200, AT3G60940, AT3G61270, AT3G61560, AT3G61950, AT3G62080,
AT3G62422, AT3G62580, AT3G62990, AT4G00005, AT4G01210, AT4G01460, AT4G01740, AT4G01960, AT4G02340, AT4G02410, AT4G02940, AT4G03010, AT4G03380, AT4G03460, AT4G03480, AT4G04296, AT4G04730, AT4G04972, AT4G04985, AT4G06632, AT4G06700, AT4G07510, AT4G08230, AT4G08263, AT4G08691,
AT4G08850, AT4G10220, AT4G10520, AT4G10980, AT4G11000, AT4G11190, AT4G11200, AT4G11300, AT4G11521, AT4G11790, AT4G12065, AT4G13500, AT4G13550, AT4G14370, AT4G15563, AT4G16141, AT4G16195, AT4G17440, AT4G18815, AT4G19360, AT4G20000, AT4G20006, AT4G20730, AT4G20770, AT4G21865,
AT4G22020, AT4G22030, AT4G22580, AT4G22640, AT4G22990, AT4G23215, AT4G23364, AT4G23730, AT4G23760, AT4G24060, AT4G24160, AT4G24290, AT4G24310, AT4G26380, AT4G26830, AT4G27640, AT4G27657, AT4G28030, AT4G28170, AT4G28350, AT4G28703, AT4G29260, AT4G29750, AT4G29780, AT4G30060,
AT4G30350, AT4G31230, AT4G31310, AT4G32000, AT4G32105, AT4G32360, AT4G33040, AT4G34150, AT4G34180, AT4G34420, AT4G34950, AT4G35110, AT4G35240, AT4G36500, AT4G36660, AT4G36945, AT4G37022, AT4G37250, AT4G37620, AT4G38030, AT4G38550, AT4G39060, AT4G39420, AT4G39580, AT4G39820,
AT4G39830, AT4G39840, AT4G40070, AT5G02670, AT5G03370, AT5G03390, AT5G03435, AT5G03490, AT5G03795, AT5G04760, AT5G04970, AT5G05040, AT5G05090, AT5G06125, AT5G06370, AT5G06660, AT5G06700, AT5G07310, AT5G07315, AT5G08240, AT5G08670, AT5G10410, AT5G11090, AT5G11250, AT5G11970,
AT5G13890, AT5G14700, AT5G15870, AT5G16200, AT5G17960, AT5G18210, AT5G18310, AT5G18360, AT5G18500, AT5G19050, AT5G19290, AT5G19350, AT5G19440, AT5G19700, AT5G20852, AT5G21090, AT5G21940, AT5G23510, AT5G23520, AT5G23610, AT5G23850, AT5G24040, AT5G24080, AT5G25050, AT5G25280,
AT5G25422, AT5G25440, AT5G25820, AT5G27095, AT5G27700, AT5G27705, AT5G27900, AT5G27980, AT5G28253, AT5G28310, AT5G28600, AT5G28823, AT5G28888, AT5G29550, AT5G29613, AT5G30380, AT5G31804, AT5G32450, AT5G35207, AT5G35370, AT5G35540, AT5G36925, AT5G36930, AT5G37474, AT5G37490,
AT5G37540, AT5G38212, AT5G38270, AT5G38310, AT5G38900, AT5G38990, AT5G39000, AT5G39020, AT5G39430, AT5G39770, AT5G40590, AT5G40690, AT5G41100, AT5G41140, AT5G41170, AT5G41380, AT5G41420, AT5G42050, AT5G42250, AT5G42330, AT5G42440, AT5G43410, AT5G43420, AT5G44090, AT5G44575,
AT5G44585, AT5G44910, AT5G44920, AT5G45640, AT5G46195, AT5G46260, AT5G46295, AT5G46510, AT5G46720, AT5G46900, AT5G46950, AT5G47070, AT5G47225, AT5G48560, AT5G48605, AT5G48900, AT5G51270, AT5G51340, AT5G51560, AT5G51590, AT5G51795, AT5G51800, AT5G51812, AT5G52410, AT5G52800,
AT5G52850, AT5G53030, AT5G53050, AT5G53110, AT5G53135, AT5G54460, AT5G54860, AT5G55056, AT5G55100, AT5G55132, AT5G55180, AT5G55560, AT5G55610, AT5G56960, AT5G57230, AT5G57535, AT5G58880, AT5G59070, AT5G59410, AT5G59450, AT5G59680, AT5G59990, AT5G60530, AT5G60615, AT5G60710,
AT5G60750, AT5G61560, AT5G62350, AT5G62610, AT5G63168, AT5G64541, AT5G65130, AT5G65166, AT5G65370, AT5G65490, AT5G65500, AT5G66390, AT5G66490, AT5G66590, AT5G66790, AT5G66800, AT5G67020, AT5G67410, AT5G67510, AT5MAT, ATB' GAMMA, ATHAL3B, AtIPCS2, ATMAP65-6, ATMND1,
ATR2, ATRER1C1, ATSAC1B, AZG2, B120, BAK1, BAM7, BGLU27, BIG, BNQ2, BOU, BSK2, BSK3, BSL1, bZIP2, BZIP53, bZIP58, c-NAD-MDH1, CAD1, CAMS1, Cand6, CARA, CAT1, CB5-C, CCR2,
CCR4, CCX4, CDS2, CER9, CERK1, CHX9, CK1, ckl12, ckl4, CKX7, CLA1, CLC2, CLE27, CNGC3, CNI1, CNX5, CP1, CPK21, CPK27, CPK29, CPZ, CRCK1, CRCK3, CRF11, CRK10,
CRK11, CRK24, CRK26, CRK3, CRK41, CRK5, CSLA11, CSLD2, CUC2, CYP702A7P, CYP705A8, CYP71A12, CYP71B21, CYP71B34, CYP71B7, CYP735A2, CYP78A8, CYP78A9, CYP81D7, CYP81D8, CYP81F3, CYP82C2, CYP82C3, CYP84A4, CYP86A2,
CYP86A7, DABB1, DD18, DIN9, DLAH, DML2, DMP1, DOF1, DREB2C, DRIP1, E2F3, EDA31, EDA36, EDS5, EFE, EIL3, EIN2, ELF5A-3, EMB2744, emb2746, EMB2766, EMB3114, ENGase85A, EP3, ERD5,
ERF-1, ERO1, ERS1, ESK1, ESP, EXO70C2, EXO70E1, F8H, FANCM, FBW2, FC2, FCLY, FDM1, FKF1, FLA1, FP3, FQR1, FRO2, FRO5, FRS4, FRUCT5, FT, FTSH8, GA2OX4, GA2OX5,
GAD4, GAE1, GATA1, GATL3, GBF3, GCS1, GDH1, GDU5, GH3.17, GH9B17, GH9C3, GLIP4, GLP8, GLR2.5, GPAT6, GRF3, GRF6, GRI, GRP19, GRP2, GSA1, GSA2, GSR 1, GSTU10, GSTU13,
GTR2, HA2, HAE, HAOX1, HAT2, HAT22, HAT3, HB-3, HB-7, HB16, HB17, HB18, HB24, HB4, HCF152, HDG3, HEMA2, HLECRK, HSFB3, HSK, HVA22J, IAA28, ICK1, IDD12, IGMT4,
INT4, IPP2, IPT1, IPT5, IQD22, IQD25, IRT1, IWS1, JAZ10, KAN3, KCS1, KEA6, Kin3, KUP6, LACS3, LACS4, LAF3, LBD11, LBD19, LBD25, LBD9, LCR12, LCR24, LCR37, LCR84,
LDOX, LECRKA4.1, LHT1, LHT7, LOG1, LOG5, LOG6, LOV1, LOX2, LOX3, LPA1, LPR1, LPR2, LSU2, LTI65, LTI78, LYK5, LYM2, LZF1, MAKR5, MAP18, MAP1B, MAP70-2, MAPKKK13, MAPKKK14,
MAPKKK5, MBR1, MEE23, MEK1, MES14, MIR165a, MIR168b, MIR780, MKK2, MKP1, MKS1, MLO12, MLO3, MMD1, MPK17, MPK2, MT1B, MTM1, MTM2, MVD1, MYB10, MYB107, MYB2, MYB25, MYB41,
MYB66, MYB68, MYB86, MYB87, MYB92, MYB96, MYB98, MYB99, MYBL2, NAC044, NAC052, NAK, NCED3, NCED5, NDL2, NHL25, NHL3, NiaP, NIP3;1, NIP4;2, NLA, NPR4, NPY5, NRPB12, NSL1,
NST-K1, NTMC2T4, NUB, OASA2, OBE1, OBP4, OCT2, ORC1B, ORP3C, ORP4A, P4H2, PAP14, PAP5, PAP9, PAT1, PBL1, PBP1, PDE337, PEN2, PEN3, PER4, PERK9, PES2, PFD3, PG2,
PID, PIRL8, PIT1, PLL4, PMEPCRF, PMSR2, PMT1, POLA2, PP2-A5, PP2-A7, PP2C5, PPI2, PRA1.G2, PRE5, PROPEP3, PRR5, PSAD-2, PSD1, PSK3, PSK4, PSK6, PTF1, PTR3, PTR4, PUB12,
PUB18, PUB23, PUB29, PUM13, PUX4, PYD1, QRT2, RABA1b, RABA1e, RABA2D, RALFL21, RBP31, RBP47C, RD22, REV3, RFC3, RGF8, RGL2, RGP1, RHF1A, RHM3, RHS19, RLP19, RLP32, RLP36,
RLP4, RLP46, RLP9, RMA2, RNR1, ROPGEF11, RPL23AA, RPP5, RPS6, RRS1, RRTF1, RTFL8, RTL1, RUP2, SAG24, SAUR9, scpl50, SD2-5, SDE5, SDH1-2, SDR3, SEC, SHN2, SIP1, SIP2;1,
sks8, SLD1, SLY2, SMT2, SNAP33, SOBIR1, SOFL1, SPL1, SPL12, SPPL5, SRO2, SRO5, STZ, SWEET7, SYP121, SZF1, TAF6B, TAP46, TAS1C, TBL15, TBL28, TBL32, TBL7, TBL8, TBP1,
TCP20, TEJ, TET13, TFL1, TH9, THO7, TIP1;3, TLP7, TMO6, TOC64-III, TOPP1, TPK1, TPP, TPPJ, TRX2, TRY, TT2, TTA1, TZP, UBC33, UCC2, UGD2, UGT76B1, UTR2, UVR8,
VAMP725, VCL1, VSR5, VSR6, VSR7, VTC5, WAKL2, WAKL4, WAVH2, WRKY11, WRKY15, WRKY17, WRKY23, WRKY29, WRKY30, WRKY33, WRKY40, WRKY41, WRKY42, WRKY48, WRKY51, WRKY53, WRKY55, WRKY7, WRKY71,
WRKY72, WRKY8, XBAT34, XF1, XGD1, XND1, XT2, XYL1, YDA, YLS5, ZF1, ZF14, ZF2, ZIP9, ZW18
